GO term: growing cell tip
Species: Candidozyma auris
Database: Gene Ontology annotations
Description: The region at either end of the longest axis of a cylindrical or elongated cell, where polarized growth occurs.
Identifier: GO:0035838
Synonyms: growing cell end
Parent terms: is a site of polarized growth; is a cell tip
Child terms with annotated genes: old growing cell tip (3); new growing cell tip (4); cell cortex of growing cell tip (9); plasma membrane of growing cell tip (1)
Aspect: cellular component
Evidence codes: IEA electronic annotation

Genes annotated directly: located in, IEA (7):
B9J08_000131, B9J08_000822, B9J08_002261, B9J08_002876, B9J08_004902, B9J08_005367, RHO1

Further genes annotated to more specific terms (11):
B9J08_000417 FKS1 B9J08_002611 B9J08_003471 B9J08_000492 ELM1 B9J08_001780 TAO3 GLC7 B9J08_000269 B9J08_000384
